Enlarged Cecum MP:0009476
Mus musculus, Enrichr library MGI Mammalian Phenotype Level 4 2024

Set type: genes associated with a phenotype
Resource: http://www.informatics.jax.org/

Genes (32):
Tmcc2, Irag1, Gopc, Prox2, Gucy1b1, Kit, Scmh1, Kcnn4, Tlr4, Ap2s1, Tbl1xr1, Kbtbd12, Ica1, Tmem248, C1qtnf1, Slc29a3, Klrb1, Slc22a4, Casp2, Sema6c, Eppin, Cnr2, Chsy1, ZNF226, Wrnip1,
Myoz1, Vipr1, Mllt10, Camkv, Ptgs1, Mgst2, Nup35
